# mitochondrial transcription factor activity

Organism: Gallus gallus
Source: Gene Ontology annotations
Aspect: molecular function
Evidence codes: IBA biological aspect of ancestor; IEA electronic annotation

Interacting with the mitochondrial promoter DNA to modulate transcription by the mitochondrial RNA polymerase.

Genes annotated directly (4):
- TFB2M (transcription factor B2, mitochondrial): enables, IBA; IEA
- TFAM (transcription factor A, mitochondrial): enables, IBA
- TFB1M (transcription factor B1, mitochondrial): enables, IBA
- A0A8V0YNK0: enables, IEA

Identifier: GO:0034246
Synonyms: mitochondrial polymerase transcription factor activity; mitochondrial RNA polymerase binding promoter specificity activity; mitochondrial RNA polymerase core promoter proximal region sequence-specific DNA binding transcription factor activity; mitochondrial RNA polymerase core promoter sequence-specific DNA binding transcription factor activity; mitochondrial RNA polymerase transcription factor activity, sequence-specific DNA binding; mitochondrial sequence-specific DNA binding transcription factor activity
Parent terms: is a transcription regulator activity
